Organism: Homo sapiens
Source: MSigDB 2026.2.Hs, GO biological process

Members (22):
- RAB3GAP2 (RAB3 GTPase activating non-catalytic protein subunit 2)
- SNX4 (sorting nexin 4)
- WIPI1 (WD repeat domain, phosphoinositide interacting 1)
- RAB3GAP1 (RAB3 GTPase activating protein catalytic subunit 1)
- ATG2A (autophagy related 2A)
- BECN1 (beclin 1)
- SH3GLB1 (SH3 domain containing GRB2 like, endophilin B1)
- PIP4K2A (phosphatidylinositol-5-phosphate 4-kinase type 2 alpha)
- SNX30 (sorting nexin family member 30)
- CHEK2 (checkpoint kinase 2)
- SNX7 (sorting nexin 7)
- PIP4K2B (phosphatidylinositol-5-phosphate 4-kinase type 2 beta)
- RALB (RAS like proto-oncogene B)
- LRSAM1 (leucine rich repeat and sterile alpha motif containing 1)
- WDR45 (WD repeat domain 45)
- USP33 (ubiquitin specific peptidase 33)
- ELAPOR1 (endosome-lysosome associated apoptosis and autophagy regulator 1)
- SNX18 (sorting nexin 18)
- ATM (ATM serine/threonine kinase)
- MOAP1 (modulator of apoptosis 1)
- PIP4K2C (phosphatidylinositol-5-phosphate 4-kinase type 2 gamma)
- TRIM32 (tripartite motif containing 32)

Gene list: GOBP_POSITIVE_REGULATION_OF_AUTOPHAGOSOME_ASSEMBLY
positive regulation of autophagosome assembly
Exact source: GO:2000786
